# Family with sequence similarity 230 (FAM230)

Organism: Homo sapiens
Source: HGNC gene groups

References: PMID:29668722.

Members (10):
- FAM230E (family with sequence similarity 230 member E)
- FAM230H (family with sequence similarity 230 member H)
- FAM230I (family with sequence similarity 230 member I)
- FAM230C (family with sequence similarity 230 member C)
- FAM230F (family with sequence similarity 230 member F)
- FAM230J (family with sequence similarity 230 member J)
- FAM230A (family with sequence similarity 230 member A)
- FAM230B (family with sequence similarity 230 member B)
- FAM230D (family with sequence similarity 230 member D)
- FAM230G (family with sequence similarity 230 member G)

Identifier: HGNC group 1657
